Organism: Homo sapiens
Source: Harmonizome
Protein domains predicted for gene products based on sequence similarity to known domain signatures

## Muscarinic acetylcholine receptor family
Genes: CHRM1, CHRM2, CHRM3, CHRM4, CHRM5

## Protein ASX-like, PHD domain
Genes: ASXL1, ASXL2, ASXL3

## Calcium/calmodulin-dependent protein kinase II, association-domain
Genes: CAMK2A, CAMK2B, CAMK2D, CAMK2G

## Fetuin-B-type cystatin domain
Genes: FETUB

## Sec16, central conserved domain
Genes: SEC16A, SEC16B

## Beta-ketoacyl synthase, N-terminal
Genes: FASN, OXSM

## Helicase SMUBP-2/Hcs1-like
Genes: IGHMBP2

## FAD-linked oxidase, C-terminal
Genes: AGPS, D2HGDH, LDHD

## Ribosomal protein S13, conserved site
Genes: RPS18

## Cytosolic Fe-S cluster assembly factor NUBP2/Cfd1, eukaryotes
Genes: NUBP2

## Zinc finger, V(D)J recombination-activating protein 1
Genes: RAG1

## Amyloid beta A4 protein
Genes: APP

## Mitochondrial outer membrane transport complex, Sam37/metaxin
Genes: MTX1, MTX2, MTX3

## Myotubularin-related 12-like C-terminal domain
Genes: MTMR10, MTMR11, MTMR12

## Inositol-pentakisphosphate 2-kinase
Genes: IPPK

## Zinc finger, HIT-type
Genes: DDX59, INO80B, ZNHIT1, ZNHIT2, ZNHIT3, ZNHIT6

## Gap junction alpha-6 protein (Cx45)
Genes: GJC1

## Coiled-coil domain-containing protein 137
Genes: CCDC137

## Matrix metalloproteinase-9
Genes: MMP9

## AP180 N-terminal homology (ANTH) domain
Genes: HIP1, HIP1R, PICALM, SNAP91

## tRNA (C5-cytosine) methyltransferase, NCL1
Genes: NSUN2

## Glycophorin, conserved site
Genes: GYPA, GYPB

## Ribonuclease H1, N-terminal
Genes: ANKLE2, RNASEH1

## tRNA-dihydrouridine synthase
Genes: DUS1L, DUS2, DUS3L, DUS4L

## Nerve growth factor, beta subunit
Genes: NGF

## Nidogen, extracellular domain
Genes: MUC4, NID1, NID2, SNED1, TECTA

## TGS-like domain
Genes: OLA1

## DML1/Misato, tubulin domain
Genes: MSTO1

## Protein farnesyltransferase subunit beta
Genes: CHURC1-FNTB

## Signal recognition particle, SRP54 subunit, M-domain
Genes: SRP54


Collection: InterPro Predicted Protein Domain Annotations
